Organism: Gallus gallus
Source: Gene Ontology annotations
Aspect: biological process
Evidence codes: IBA biological aspect of ancestor; IEA electronic annotation; ISO sequence orthology

Genes annotated directly (3):
- BMPR2 (bone morphogenetic protein receptor type 2): involved in, IBA
- FZD4 (frizzled class receptor 4): involved in, ISO PMID:11044615
- PTEN (phosphatase and tensin homolog): involved in, IBA

Genes annotated directly: involved in, IEA (10):
PAX6, COL1A1, TCF7L2, STRA6, COL1A2, ANGPT1, RAPGEF2, PDGFRB, A0A8V0XN14, NPR2

Further genes annotated to more specific terms (166):
A0A1D5PL70, A0A8V0XY91, A0A8V0ZHG0, A0A8V0ZI40, ACKR3, ACTA2, ACVRL1, ADGRA2, ADGRG1, AGGF1, AMOT, AMOTL1, AMOTL2, ANGPT2, ANGPTL3, APOA1BP, APOLD1, AQP1, ATP5B, ATVR1, BLOC1S6, BMP4, BMPR1A, BVES, C1GALT1,
CCM2, CCM2L, CCN3, CD34, CD93, CDH5, CFC1, CHRD, CLEC14A, COL18A1, COL4A1, CYP1B1, DLL1, DLL4, E2F7, E2F8, EDN2, EFNB2, EGF, EGR3, EHD4, EIF2AK3, EMID1, ENG, EPGN,
EPHB1, EPHB2, EPHB3, ETS2, FBN1, FGFR2, FLT1, FLT4, FOXN1, GATA2, GATA6, GDF2, GJA5, GLMN, GNAI2, GPLD1, GPR15, GREM1, HAS2, HES1, HEY1, HOXA1, HOXA3, HOXB13, HOXB3,
HPSE, IGFBP7, IL8L2, ITGA2B, ITGAV, ITGB1, ITGB1BP1, JAG1, JAM3, JMJD6, KDR, LAMA1, LAMA4, LEPR, LOC101748577, LOC107051159, LOX, LOXL2, LRP2, LRP5, MED1, MEIS1, MICALL1, MINAR2, MMRN2,
MYH9, MYLK, NGFR, NKX3-1, NOG, NOTCH1, NOTCH2, NOX1, NPPC, NR4A1, NRCAM, NRP1, NRP2, NRXN1, NRXN3, OSR1, OTU, PACSIN2, PANK2, PARVA, PAXIP1, PECAM1, PGF, PKNOX1, PLXND1,
PRCP, PRKX, PROX1, PTK2, PTK2B, PTPRB, RBPJ, RECK, RNASE6, RNF213, ROBO1, RSFR, RSPO3, S1PR1, SAT1, SCG2, SEMA3C, SEMA3E, SERPINF2, SFRP2, SIRT1, SLC31A1, SLIT2, SNED1, SOX17,
SPRED1, SRF, SYK, TBX2, TBX20, TCF21, TEK, TGFB2, TGFBI, THBS1, THY1, TMEM201, VEGFA, VEGFC, VEGFRKDRL, YWHAZ

GO term: blood vessel development
The process whose specific outcome is the progression of a blood vessel over time, from its formation to the mature structure. The blood vessel is the vasculature carrying blood.
Identifier: GO:0001568
Parent terms: is a animal gross anatomical part developmental process; part of vasculature development
Child terms with annotated genes: blood vessel maturation (3); blood vessel morphogenesis (162); blood vessel endothelial cell differentiation (3); artery development (27); venous blood vessel development (7); coronary vasculature development (9); glomerulus vasculature development (11)
